Oropouche fever
Homo sapiens, Rat Genome Database disease ontology annotations

A viral infectious disease that results in infection, has material basis in Oropouche virus (Orthobunyavirus oropoucheense), which is transmitted by biting midge, Culicoides paraensis. The infection has symptom fever, has symptom chills, has symptom headache, has symptom anorexia, has symptom muscle pain, has symptom joint pain, and has symptom vomiting.

Identifier: DOID:0050521
Parent terms: is a Bunyaviridae Infections
Evidence codes: ISO sequence orthology

Genes annotated directly (1):
- IRF5 (interferon regulatory factor 5): ISO PMID:26468541
